# ADULT syndrome

Organism: Danio rerio
Source: Alliance of Genome Resources disease annotations
Evidence codes: IEA electronic annotation

A syndrome that is characterized by light pigmentation with excessive freckling, sparse hair involving the scalp and axilla, lacrimal duct stenosis or atresia, onychodysplasia, hypodontia or early loss of permanent teeth, athelia or hypoplastic nipples, and breast hypoplasia, has material basis in heterozygous mutation in the TP63 gene on chromosome 3q28.

Associated genes (1):
- tp63 (tumor protein p63): implicated via orthology, IEA based on TP63 (Hsa)

Identifier: DOID:0050601
Synonyms: acro-dermato-ungual-lacrimal-tooth syndrome; pigment anomaly ectrodactyly hypodontia; propping Zerres syndrome
Parent terms: is a tooth agenesis; is a autosomal dominant disease; is a pigmentation disease; is a lacrimal duct obstruction; is a ectodermal dysplasia; is a Malformed Nails; is a Congenital Limb Deformities
